TG(22:1(13Z)/20:5(5Z,8Z,11Z,14Z,17Z)/18:4(6Z,9Z,12Z,15Z))
Homo sapiens, Harmonizome dataset HMDB Metabolites of Enzymes

Link: http://www.hmdb.ca/metabolites/HMDB51861
Set type: metabolite
Association: protein-metabolite associations by manual literature curation
Measurement: association by literature curation

Genes (34):
APOA1, APOA4, APOA5, APOB, APOC3, APOE, CD36, CEL, CES1, CETP, CPT1A, CPT1B, CPT2, DGAT1, DGAT2, LIPA, LIPC, LIPE, LIPF, LIPG, LPL, MGLL, MOGAT1, MOGAT2, MOGAT3,
MTTP, P4HB, PLB1, PNLIP, PNLIPRP1, PNLIPRP2, PNPLA3, PNPLA4, SLC27A1
